Organism: Homo sapiens
Source: Harmonizome dataset COMPARTMENTS Curated Protein Localization Evidence Scores
Set type: cellular component
Association: protein-cellular component associations by integrating evidence from manual literature curation
Measurement: association by literature curation

Genes (12):
- LAMP5 (lysosome associated membrane protein 5)
- SGCE (sarcoglycan epsilon)
- GABRG2 (gamma-aminobutyric acid type A receptor subunit gamma2)
- PALM (paralemmin)
- GABARAPL1 (GABA type A receptor associated protein like 1)
- KCNB1 (potassium voltage-gated channel subfamily B member 1)
- OPRD1 (opioid receptor delta 1)
- GRIA1 (glutamate ionotropic receptor AMPA type subunit 1)
- ATF4 (activating transcription factor 4)
- KCNC3 (potassium voltage-gated channel subfamily C member 3)
- GRIN1 (glutamate ionotropic receptor NMDA type subunit 1)
- TACR3 (tachykinin receptor 3)

Set: dendrite membrane
The portion of the plasma membrane surrounding a dendrite. (Gene Ontology, GO_0032590)
